# btn (buttonless)

Organism: Drosophila melanogaster
Source: GTRD 18.06
Method: at least one ChIP-seq meta-cluster of the factor in the promoter, -1000 to +100 bp from the transcription start site

Bound genes (125):
yin, CG2930, Fbw5, eIF6, Obp99b, RpL7, Chro, CG6345, CG1792, Act5C, lncRNA:CR42794, snoRNA:Me28S-A982a, asRNA:CR44512, CG13016, lncRNA:CR45668, mRpL41, Shc, mir-4981, l(3)04053, CHMP2B, Uhg4, Nup37, eIF2Bbeta, RpL24, GstE13,
CG5098, mir-9378, CG14762, CG8360, His2Av, Ripalpha, CIA30, Ptpmeg2, CG12643, lncRNA:CR31044, ph-p, CG33169, Reph, amon, CG14965, CG13921, PNPase, CG8372, Boot, snoRNA:Psi28S-2949, CG7369, moody, Hsp83, CG5611, Elp5,
CG13501, TRAM, bgcn, Tcs5, fok, CG12929, CG1635, PAN3, CG7601, lncRNA:CR44810, Mtl, CG12194, RpL31, HmgZ, lncRNA:CR44966, lncRNA:CR45277, bbg, CG15747, l(2)gd1, unc-5, cpo, RpS10b, magu, FBgn0028336, CG14100,
Gprk2, CG9147, RluA-1, CG5757, CG18549, l(1)G0320, Adck1, CG33170, Reps, CG5335, asRNA:CR45928, mtSSB, CG1275, Alg3, RpS15Aa, Atat, CG3552, jp, tank, Hexo2, InR, ND-ASHI, yps, RpS28b, CG8079,
CG3437, RpL23A, Mnat9, snoRNA:Me28S-G3255a, Tob, sp3, CG2993, Nacalpha, snoRNA:Or-aca5, snoRNA:185, RpS27, Ssl1, nxf4, aru, sgll, mrt, ball, rdgC, lncRNA:CR45643, FBgn0086031, Ugalt, lncRNA:CR31840, RpL22, CG13018, MFS10
